# Classical-like Ehlers-Danlos syndrome type 1 ORPHA:230839

Organism: Homo sapiens
Source: Enrichr library Orphanet Augmented 2021
Set type: genes associated with a disease
Resource: http://www.orphadata.org/

Genes (101):
- ABCA8 (ATP binding cassette subfamily A member 8)
- ABI3BP (ABI family member 3 binding protein)
- ACKR1 (atypical chemokine receptor 1 (Duffy blood group))
- ADAM33 (ADAM metallopeptidase domain 33)
- ADGRF5 (adhesion G protein-coupled receptor F5)
- ADGRL4 (adhesion G protein-coupled receptor L4)
- ADH1B (alcohol dehydrogenase 1B (class I), beta polypeptide)
- AEBP1 (AE binding protein 1)
- ANGPTL2 (angiopoietin like 2)
- AOC3 (amine oxidase copper containing 3)
- APLNR (apelin receptor)
- AQP1 (aquaporin 1 (Colton blood group))
- BGN (biglycan)
- C1QTNF5 (C1q and TNF related 5)
- C1R (complement C1r)
- C1S (complement C1s)
- C4A (complement C4A (Chido/Rodgers blood group))
- CD248 (CD248 molecule)
- CD34 (CD34 molecule)
- CDH5 (cadherin 5)
- CHRD (chordin)
- CILP (cartilage intermediate layer protein)
- CLDN5 (claudin 5)
- CLEC14A (C-type lectin domain containing 14A)
- CLEC3B (C-type lectin domain family 3 member B)
- COL14A1 (collagen type XIV alpha 1 chain)
- COL15A1 (collagen type XV alpha 1 chain)
- COL1A2 (collagen type I alpha 2 chain)
- COL3A1 (collagen type III alpha 1 chain)
- COL5A3 (collagen type V alpha 3 chain)
- COL6A2 (collagen type VI alpha 2 chain)
- COL6A3 (collagen type VI alpha 3 chain)
- COX7A1 (cytochrome c oxidase subunit 7A1)
- CPXM2 (carboxypeptidase X, M14 family member 2)
- CRYAB (crystallin alpha B)
- CXCL12 (C-X-C motif chemokine ligand 12)
- DAAM2 (dishevelled associated activator of morphogenesis 2)
- DCN (decorin)
- DES (desmin)
- DPT (dermatopontin)
- ECM2 (extracellular matrix protein 2)
- EFEMP2 (EGF-like fibulin extracellular matrix protein 2)
- ELN (elastin)
- FBLN2 (fibulin 2)
- FHL5 (four and a half LIM domains 5)
- FMOD (fibromodulin)
- FXYD1 (FXYD domain containing ion transport regulator 1)
- GALNT15 (polypeptide N-acetylgalactosaminyltransferase 15)
- GJA4 (gap junction protein alpha 4)
- GPIHBP1 (glycosylphosphatidylinositol anchored high density lipoprotein binding protein 1)
- GPR17 (G protein-coupled receptor 17)
- GSTM5 (glutathione S-transferase mu 5)
- HSPB2 (heat shock protein family B (small) member 2)
- HSPB6 (heat shock protein family B (small) member 6)
- IL34 (interleukin 34)
- IRAG1 (inositol 1,4,5-triphosphate receptor associated 1)
- ISLR (immunoglobulin superfamily containing leucine rich repeat)
- ITGA7 (integrin subunit alpha 7)
- ITIH5 (inter-alpha-trypsin inhibitor heavy chain 5)
- LAMA2 (laminin subunit alpha 2)
- LDB2 (LIM domain binding 2)
- LGI4 (leucine rich repeat LGI family member 4)
- LMOD1 (leiomodin 1)
- LRP1 (LDL receptor related protein 1)
- LRRC32 (leucine rich repeat containing 32)
- LYVE1 (lymphatic vessel endothelial hyaluronan receptor 1)
- MASP1 (MBL associated serine protease 1)
- MEDAG (mesenteric estrogen dependent adipogenesis)
- MEOX2 (mesenchyme homeobox 2)
- MFAP4 (microfibril associated protein 4)
- MRGPRF (MAS related GPR family member F)
- MXRA5 (matrix remodeling associated 5)
- MXRA8 (matrix remodeling associated 8)
- MYH11 (myosin heavy chain 11)
- MYOC (myocilin)
- PDGFRA (platelet derived growth factor receptor alpha)
- PDGFRB (platelet derived growth factor receptor beta)
- PLAC9 (placenta associated 9)
- PLVAP (plasmalemma vesicle associated protein)
- PODN (podocan)
- PRELP (proline and arginine rich end leucine rich repeat protein)
- PTGDS (prostaglandin D2 synthase)
- RAMP3 (receptor activity modifying protein 3)
- RARRES2 (retinoic acid receptor responder 2)
- RASL12 (RAS like family 12)
- ROBO4 (roundabout guidance receptor 4)
- SCARA5 (scavenger receptor class A member 5)
- SERPING1 (serpin family G member 1)
- SMOC2 (SPARC related modular calcium binding 2)
- SOD3 (superoxide dismutase 3)
- SORBS1 (sorbin and SH3 domain containing 1)
- SPARCL1 (SPARC like 1)
- SSC5D (scavenger receptor cysteine rich family member with 5 domains)
- SVEP1 (sushi, von Willebrand factor type A, EGF and pentraxin domain containing 1)
- SYNPO2 (synaptopodin 2)
- TEK (TEK receptor tyrosine kinase)
- TNS1 (tensin 1)
- TNS2 (tensin 2)
- TNXA (tenascin XA (pseudogene))
- TNXB (tenascin XB)
- VWF (von Willebrand factor)
